# growth auxotrophic for isoleucine

Organism: Schizosaccharomyces pombe
Source: PomBase single-locus phenotype annotations

Auxotrophy in which a cell is unable to synthesize isoleucine, and therefore requires isoleucine in the medium for vegetative cell growth.

Genes whose perturbation gives this phenotype (1):
- ilv3 (dihydroxy-acid dehydratase): ilv3delta (deletion, cell growth assay) PMID:35325114

Identifier: FYPO:0007990
Synonyms: growth auxotrophic for isoleucine during mitotic cell cycle; growth auxotrophic for isoleucine during vegetative growth; isoleucine auxotrophy
Parent terms: is a auxotrophy
